Agenesis of corpus callosum (part 2 of 2)
Homo sapiens, Human Phenotype Ontology gene annotations

Absence of the corpus callosum as a result of the failure of the corpus callosum to develop, which can be the result of a failure in any one of the multiple steps of callosal development including cellular proliferation and migration, axonal growth or glial patterning at the midline.

Identifier: HP:0001274
Synonyms: Absence of corpus callosum; Absent corpus callosum; Agenesis of the corpus callosum; Callosal agenesis; Corpus callosum agenesis; Dysplastic or absent corpus callosum
Parent terms: is a Aplasia/Hypoplasia of the corpus callosum
Child terms with annotated genes: Partial agenesis of the corpus callosum (68)

Genes with this phenotype in their diseases, continued:
- AHI1: Joubert syndrome with ocular anomaly (ORPHA:220493, occasional)
- SKI: 1p36 deletion syndrome (ORPHA:1606, very frequent)
- EFNB1: craniofrontonasal syndrome (OMIM:304110, 1/5)
- RAB34: orofaciodigital syndrome 20 (OMIM:620718, 2/4)
- LMNB2: progressive myoclonic epilepsy type 9 (OMIM:616540, 1/2)
- SUFU: Microform holoprosencephaly (ORPHA:280200, occasional)
- CDH2: agenesis of corpus callosum, cardiac, ocular, and genital syndrome (OMIM:618929, 7/9)
- PIEZO2: Marden-Walker syndrome (OMIM:248700); Marden-Walker syndrome (ORPHA:2461, occasional)
- GAS1: Microform holoprosencephaly (ORPHA:280200, occasional); Midline interhemispheric variant of holoprosencephaly (ORPHA:93926, occasional); Lobar holoprosencephaly (ORPHA:93924, occasional); 2 more
- NTN1: Familial congenital mirror movements (ORPHA:238722, occasional); mirror movements 1 (OMIM:157600, very rare)
- TBC1D32: Alsahan-Harris syndrome (OMIM:621307, 1/1)
- ACTG1: Baraitser-winter syndrome 2 (OMIM:614583, occasional)
- DPYD: dihydropyrimidine dehydrogenase deficiency (OMIM:274270, occasional)
- POLR2A: neurodevelopmental disorder with hypotonia and variable intellectual and behavioral abnormalities (OMIM:618603, 1/16)
- TUBA1A: Lissencephaly due to TUBA1A mutation (ORPHA:171680, frequent); lissencephaly due to TUBA1A mutation (OMIM:611603, 2/8)
- NDUFB11: linear skin defects with multiple congenital anomalies 1 (OMIM:309801, 1/9); Microphthalmia with linear skin defects syndrome (ORPHA:2556, occasional); linear skin defects with multiple congenital anomalies 3 (OMIM:300952, 1/2)
- CDK6: Autosomal recessive primary microcephaly (ORPHA:2512, frequent)
- NDE1: Lissencephaly syndrome, Norman-Roberts type (ORPHA:89844, occasional); NDE1-related microhydranencephaly (OMIM:605013, 2/2); lissencephaly 4 (OMIM:614019, 4/6)
- RECQL4: Baller-Gerold syndrome (OMIM:218600)
- RSPO2: Tetraamelia-multiple malformations syndrome (ORPHA:3301, frequent)
- DCC: gaze palsy, familial horizontal, with progressive scoliosis, 2 (OMIM:617542, 4/4); Familial congenital mirror movements (ORPHA:238722, occasional); mirror movements 1 (OMIM:157600, very rare)
- EPG5: Vici syndrome (OMIM:242840, 27/27); neurodevelopmental disorder with parkinsonism or other movement abnormalities (OMIM:621506, 15/22); Vici syndrome (ORPHA:1493, very frequent)
- SIX3: Microform holoprosencephaly (ORPHA:280200, occasional); schizencephaly (OMIM:269160); Midline interhemispheric variant of holoprosencephaly (ORPHA:93926, occasional); 4 more
- YY1: Gabriele-de Vries syndrome (ORPHA:506358, occasional)
- MT-ND5: MELAS (ORPHA:550, occasional)
- FIG4: Yunis-Varon syndrome (ORPHA:3472, frequent); Yunis-Varon syndrome (OMIM:216340)
- SMC1A: Semilobar holoprosencephaly (ORPHA:220386, occasional)
- PIGN: Fryns syndrome (ORPHA:2059, frequent)
- CENPF: Stromme syndrome (OMIM:243605)
- PRKCZ: 1p36 deletion syndrome (ORPHA:1606, very frequent)
- LHX4: Hypothyroidism due to deficient transcription factors involved in pituitary development or function (ORPHA:226307, occasional); Combined pituitary hormone deficiencies, genetic forms (ORPHA:95494, very rare)
- WHCR (Wolf-Hirschhorn syndrome): Wolf-Hirschhorn syndrome (OMIM:194190, occasional)
- MT-TH: MELAS (ORPHA:550, occasional)
- SMARCD1: Coffin-Siris syndrome 11 (OMIM:618779, 1/5); Coffin-Siris syndrome (ORPHA:1465, occasional)
- DNAL4: Familial congenital mirror movements (ORPHA:238722, occasional)
- TUBB2B: Polymicrogyria due to TUBB2B mutation (ORPHA:300573, very rare); complex cortical dysplasia with other brain malformations 7 (OMIM:610031, 2/5)
- ZSWIM6: acromelic frontonasal dysostosis (OMIM:603671, 1/5); Acromelic frontonasal dysplasia (ORPHA:1827, very frequent)
- NELFA: Wolf-Hirschhorn syndrome (ORPHA:280, occasional)
- MT-TS2: MELAS (ORPHA:550, occasional)
- NDUFAF5: mitochondrial complex I deficiency, nuclear type 16 (OMIM:618238, 1/1)
- GTPBP2: Jaberi-Elahi syndrome (OMIM:617988, 1/1)
- SLC30A9: psychomotor regression-oculomotor apraxia-movement disorder-nephropathy syndrome (OMIM:617595, 1/1)
- HESX1 (HESX homeobox 1): Hypothyroidism due to deficient transcription factors involved in pituitary development or function (ORPHA:226307, occasional); Combined pituitary hormone deficiencies, genetic forms (ORPHA:95494, very rare); septooptic dysplasia (OMIM:182230); 1 more
- ERCC6: cerebrooculofacioskeletal syndrome 1 (OMIM:214150)
- B3GALNT2: Walker-Warburg syndrome (ORPHA:899, frequent)
- SEC31A: neurodevelopmental disorder with spastic quadriplegia, optic atrophy, seizures, and structural brain anomalies (OMIM:618651, 2/2)
- POU1F1: Hypothyroidism due to deficient transcription factors involved in pituitary development or function (ORPHA:226307, occasional); Combined pituitary hormone deficiencies, genetic forms (ORPHA:95494, very rare)
- FKTN: muscular dystrophy-dystroglycanopathy (congenital with brain and eye anomalies), type A1 (OMIM:236670); Walker-Warburg syndrome (ORPHA:899, frequent); muscular dystrophy-dystroglycanopathy (congenital with brain and eye anomalies), type A, 4 (OMIM:253800)
- SARS1: Autosomal recessive primary microcephaly (ORPHA:2512, frequent)
- MED25: congenital cataract-microcephaly-nevus flammeus simplex-severe intellectual disability syndrome (OMIM:616449, 1/5); Basel-Vanagaite-Smirin-Yosef syndrome (ORPHA:464738, occasional)
- CPT2: carnitine palmitoyl transferase II deficiency, neonatal form (OMIM:608836, 1/1); Carnitine palmitoyl transferase II deficiency, neonatal form (ORPHA:228308, frequent)
- GPX4: Spondylometaphyseal dysplasia, Sedaghatian type (ORPHA:93317, occasional)
- B4GAT1: muscular dystrophy-dystroglycanopathy (congenital with brain and eye anomalies), type A13 (OMIM:615287, 1/4); Walker-Warburg syndrome (ORPHA:899, frequent)
- CAMSAP1: cortical dysplasia, complex, with other brain malformations 12 (OMIM:620316, 7/7)
- CDC40: pontocerebellar hypoplasia, type 15 (OMIM:619302, 4/8)
- SCYL2: arthrogryposis multiplex congenita 4, neurogenic, with agenesis of the corpus callosum (OMIM:618766, 6/6)
- CASZ1: 1p36 deletion syndrome (ORPHA:1606, very frequent)
- DNM1: developmental and epileptic encephalopathy, 31B (OMIM:620352, 1/2)
- DAG1: Walker-Warburg syndrome (ORPHA:899, frequent)
- MT-TF: MELAS (ORPHA:550, occasional)
- SIX6: anophthalmia/microphthalmia-esophageal atresia syndrome (OMIM:206900)
- C12orf57: temtamy syndrome (OMIM:218340, 2/5)
- ZNF148: global developmental delay, absent or hypoplastic corpus callosum, and dysmorphic facies (OMIM:617260, 2/4)
- DHRS3: craniosynostosis-scoliosis syndrome (OMIM:621499, 1/2)
- CILK1: endocrine-cerebro-osteodysplasia syndrome (OMIM:612651, 1/6)
- H3-3A: Bryant-Li-Bhoj neurodevelopmental syndrome 1 (OMIM:619720, 1/32)
- PPP2R3C: gonadal dysgenesis, dysmorphic facies, retinal dystrophy, and myopathy (OMIM:618419, 1/4)
- ARID1B: 6q25.2q25.3 microdeletion syndrome (ORPHA:251056, frequent); Coffin-Siris syndrome (ORPHA:1465, occasional)
- GMPPB: Congenital muscular dystrophy with cerebellar involvement (ORPHA:370959, occasional)
- BMP4: Microphthalmia with brain and digit anomalies (ORPHA:139471, occasional)
- SALL1: Townes-Brocks syndrome (ORPHA:857, occasional)
- LARGE1: muscular dystrophy-dystroglycanopathy (congenital with brain and eye anomalies), type A1 (OMIM:236670); Walker-Warburg syndrome (ORPHA:899, frequent)
- GLI3 (GLI family zinc finger 3): Greig cephalopolysyndactyly syndrome (ORPHA:380, occasional); Greig cephalopolysyndactyly syndrome (OMIM:175700, 6/22)
- WDR62: Autosomal recessive primary microcephaly (ORPHA:2512, frequent)
- MMP23B: 1p36 deletion syndrome (ORPHA:1606, very frequent)
- DCHS1: Cerebrofacioarticular syndrome (ORPHA:314679, occasional)
- TBX4: Tetraamelia-multiple malformations syndrome (ORPHA:3301, frequent)
- BUB1B: mosaic variegated aneuploidy syndrome 1 (OMIM:257300)
- MED12L: Nizon-Isidor syndrome (OMIM:618872, 1/7)
- OFD1: orofaciodigital syndrome I (OMIM:311200); Orofaciodigital syndrome type 1 (ORPHA:2750, occasional)
- SUZ12: Imagawa-Matsumoto syndrome (OMIM:618786, 1/8)
- EML1: band heterotopia of brain (OMIM:600348, 4/4)
- PPIL1: pontocerebellar hypoplasia, type 14 (OMIM:619301, 8/8)
- CEP135: Autosomal recessive primary microcephaly (ORPHA:2512, frequent)
- DYNC2I2: Short rib-polydactyly syndrome, Verma-Naumoff type (ORPHA:93271, occasional)
- PYCR1: autosomal recessive cutis laxa type 2B (OMIM:612940, 2/3)
- FCSK: congenital disorder of glycosylation with defective fucosylation 2 (OMIM:618324, 1/2)
- CEP41: Joubert syndrome with ocular anomaly (ORPHA:220493, occasional)
- IFT80: Short rib-polydactyly syndrome, Verma-Naumoff type (ORPHA:93271, occasional)
- CDK13: congenital heart defects, dysmorphic facial features, and intellectual developmental disorder (OMIM:617360, 2/7)
- STAG2: Alobar holoprosencephaly (ORPHA:93925, occasional); Holoprosencephaly 13, X-linked (OMIM:301043, 1/12); Semilobar holoprosencephaly (ORPHA:220386, occasional)
- MCPH1 (microcephalin 1): Autosomal recessive primary microcephaly (ORPHA:2512, frequent)
- POMT2: muscular dystrophy-dystroglycanopathy (congenital with brain and eye anomalies), type A1 (OMIM:236670); Walker-Warburg syndrome (ORPHA:899, frequent); Congenital muscular dystrophy with cerebellar involvement (ORPHA:370959, occasional); 1 more
- DDX3X (DEAD-box helicase 3 X-linked): Toriello-Carey syndrome (ORPHA:3338, frequent)
- CFC1: heterotaxy, visceral, 2, autosomal (OMIM:605376, 1/3)
- POMGNT2: Walker-Warburg syndrome (ORPHA:899, frequent)
- DIS3L2: Perlman syndrome (OMIM:267000)
- PEX2 (peroxisomal biogenesis factor 2): peroxisome biogenesis disorder 5A (Zellweger) (OMIM:614866, 1/4)
- NODAL: Microform holoprosencephaly (ORPHA:280200, occasional); Midline interhemispheric variant of holoprosencephaly (ORPHA:93926, occasional); Lobar holoprosencephaly (ORPHA:93924, occasional); 2 more
- TUBB3 (tubulin beta 3 class III): complex cortical dysplasia with other brain malformations 1 (OMIM:614039, 1/9); fibrosis of extraocular muscles, congenital, 3A, with or without extraocular involvement (OMIM:600638, occasional)
- MCM7: Autosomal recessive primary microcephaly (ORPHA:2512, frequent)
- ALX3: frontorhiny (OMIM:136760)
- MLH1: mismatch repair cancer syndrome 1 (OMIM:276300, 2/3)
- PPP2R1A: Houge-Janssens syndrome 2 (OMIM:616362, 3/5); Houge-Janssens syndrome type 2 (ORPHA:457284, frequent)
- ATRX (ATRX chromatin remodeler): X-linked alpha-thalassemia-intellectual disability syndrome (ORPHA:847, occasional)
- PTCH1: Microform holoprosencephaly (ORPHA:280200, occasional); Midline interhemispheric variant of holoprosencephaly (ORPHA:93926, occasional); Lobar holoprosencephaly (ORPHA:93924, occasional); 3 more
- ABAT: GABA aminotransaminase deficiency (OMIM:613163, 1/2)
- IARS2: Leigh syndrome (ORPHA:506, occasional)
- KIF14: lethal fetal cerebrorenogenitourinary agenesis/hypoplasia syndrome (OMIM:616258, 1/2); microcephaly 20, primary, autosomal recessive (OMIM:617914, 1/8); Autosomal recessive primary microcephaly (ORPHA:2512, frequent)
- MID1: X-linked Opitz G/BBB syndrome (OMIM:300000); Opitz GBBB syndrome (ORPHA:2745, occasional)
- PLXNA1: Dworschak-Punetha neurodevelopmental syndrome (OMIM:619955, 1/7)
- SLC12A6: Corpus callosum agenesis-neuronopathy syndrome (ORPHA:1496, very frequent); agenesis of the corpus callosum with peripheral neuropathy (OMIM:218000, 3/3)
- CRPPA: Walker-Warburg syndrome (ORPHA:899, frequent)
- NCAPD3: Autosomal recessive primary microcephaly (ORPHA:2512, frequent)
- TGIF1: Microform holoprosencephaly (ORPHA:280200, occasional); Midline interhemispheric variant of holoprosencephaly (ORPHA:93926, occasional); Lobar holoprosencephaly (ORPHA:93924, occasional); 2 more
- SOX3 (SRY-box transcription factor 3): Septo-optic dysplasia spectrum (ORPHA:3157, frequent)
- SPEN: 1p36 deletion syndrome (ORPHA:1606, very frequent); Radio-Tartaglia syndrome (OMIM:619312, 3/32)
- CTBP1: Wolf-Hirschhorn syndrome (ORPHA:280, occasional); Wolf-Hirschhorn syndrome (OMIM:194190, occasional)
- DYNC2H1: Short rib-polydactyly syndrome, Verma-Naumoff type (ORPHA:93271, occasional); asphyxiating thoracic dystrophy 3 (OMIM:613091, occasional)
- SRPK3: intellectual developmental disorder, X-linked 114 (OMIM:301134, 1/1)
- ALX1: Frontonasal dysplasia-severe microphthalmia-severe facial clefting syndrome (ORPHA:306542, frequent)
- COG8: COG8-congenital disorder of glycosylation (OMIM:611182, 1/1)
- PHGDH: Neu-Laxova syndrome 1 (OMIM:256520)
- TBC1D23: pontocerebellar hypoplasia, type 11 (OMIM:617695, 1/4)
- FRA10AC1: neurodevelopmental disorder with growth retardation, dysmorphic facies, and corpus callosum abnormalities (OMIM:620113, 1/5)
- AP1G1: Usmani-Riazuddin syndrome, autosomal recessive (OMIM:619548, 1/3)
- SMARCA4: intellectual disability, autosomal dominant 16 (OMIM:614609, 6/12); Coffin-Siris syndrome (ORPHA:1465, occasional)
- MT-ND1 (mitochondrially encoded NADH dehydrogenase 1): MELAS (ORPHA:550, occasional)
- CSF1R: brain abnormalities, neurodegeneration, and dysosteosclerosis (OMIM:618476, 1/4)
- ZEB2: Mowat-Wilson syndrome (OMIM:235730, 5/22); Mowat-Wilson syndrome due to a ZEB2 point mutation (ORPHA:261552, frequent); Mowat-Wilson syndrome due to monosomy 2q22 (ORPHA:261537, frequent)
- PROKR2: Septo-optic dysplasia spectrum (ORPHA:3157, frequent)
- MBTPS2: Ichthyosis follicularis-alopecia-photophobia syndrome (ORPHA:2273, occasional)
- ACTB (actin beta): Baraitser-Winter syndrome 1 (OMIM:243310)
- HYLS1: hydrolethalus syndrome 1 (OMIM:236680); Hydrolethalus (ORPHA:2189, very frequent)
- LETM1 (leucine zipper and EF-hand containing transmembrane protein 1): Wolf-Hirschhorn syndrome (ORPHA:280, occasional); Wolf-Hirschhorn syndrome (OMIM:194190, occasional)
- ASPM (assembly factor for spindle microtubules): microcephaly 5, primary, autosomal recessive (OMIM:608716); Autosomal recessive primary microcephaly (ORPHA:2512, frequent)
- KIF15: 21q22.11q22.12 microdeletion syndrome (ORPHA:261323, occasional)
- CNOT1: Pancreatic agenesis-holoprosencephaly syndrome (ORPHA:556955, frequent)
- PMS2: mismatch repair cancer syndrome 4 (OMIM:619101, 3/3)
- KCNAB2: 1p36 deletion syndrome (ORPHA:1606, very frequent)
- SMO (smoothened, frizzled class receptor): Curry-Jones syndrome (OMIM:601707, 7/10); Curry-Jones syndrome (ORPHA:1553, frequent)
- CPLANE1: orofaciodigital syndrome type 6 (OMIM:277170, 2/12)
- CPAP: Autosomal recessive primary microcephaly (ORPHA:2512, frequent)
- MT-TL1: MELAS (ORPHA:550, occasional)
- MT-ND4: MELAS (ORPHA:550, occasional)
- ARX: corpus callosum agenesis-abnormal genitalia syndrome (OMIM:300004, 20/20); X-linked lissencephaly with abnormal genitalia (OMIM:300215); X-linked lissencephaly with abnormal genitalia (ORPHA:452, very frequent); 1 more
- NUP37: Autosomal recessive primary microcephaly (ORPHA:2512, frequent)
- ARNT2: Septo-optic dysplasia spectrum (ORPHA:3157, frequent)
- KDM6B (lysine demethylase 6B): neurodevelopmental disorder with coarse facies and mild distal skeletal abnormalities (OMIM:618505, 1/2)
- WNT3: Tetraamelia-multiple malformations syndrome (ORPHA:3301, frequent)
- OTUD5: multiple congenital anomalies-neurodevelopmental syndrome, X-linked (OMIM:301056, 2/10)
- POMGNT1: Walker-Warburg syndrome (ORPHA:899, frequent); Congenital muscular dystrophy with cerebellar involvement (ORPHA:370959, occasional)
- TUBA8: Polymicrogyria with optic nerve hypoplasia (ORPHA:250972, frequent)
- ERCC5: cerebrooculofacioskeletal syndrome 3 (OMIM:616570, 1/5)
- GLI2: Microform holoprosencephaly (ORPHA:280200, occasional); Midline interhemispheric variant of holoprosencephaly (ORPHA:93926, occasional); Lobar holoprosencephaly (ORPHA:93924, occasional); 3 more
- NPHP1: Joubert syndrome with renal defect (ORPHA:220497, occasional)
- CRNKL1: progressive microcephaly with simplified gyral pattern and cerebellar hypoplasia (OMIM:621436, 4/6)
- EP300: Rubinstein-Taybi syndrome due to CREBBP mutations (OMIM:180849, 1/1)
- GPC4: Simpson-Golabi-Behmel syndrome (ORPHA:373, occasional)
- ZIC2: Microform holoprosencephaly (ORPHA:280200, occasional); Midline interhemispheric variant of holoprosencephaly (ORPHA:93926, occasional); Lobar holoprosencephaly (ORPHA:93924, occasional); 2 more
- METTL5: Autosomal recessive primary microcephaly (ORPHA:2512, frequent)
- RTTN: microcephalic primordial dwarfism due to RTTN deficiency (OMIM:614833, 1/6); Microcephalic cortical malformations-short stature due to RTTN deficiency (ORPHA:468631, occasional)
- RELN: Lissencephaly syndrome, Norman-Roberts type (ORPHA:89844, occasional)
- HCCS (holocytochrome c synthase): linear skin defects with multiple congenital anomalies 1 (OMIM:309801, 1/9); Microphthalmia with linear skin defects syndrome (ORPHA:2556, occasional)
- RPGRIP1L: Joubert syndrome with renal defect (ORPHA:220497, occasional)
- ZBTB18: intellectual developmental disorder, autosomal dominant 22 (OMIM:612337)
- FGF8: Microform holoprosencephaly (ORPHA:280200, occasional); Midline interhemispheric variant of holoprosencephaly (ORPHA:93926, occasional); Lobar holoprosencephaly (ORPHA:93924, occasional); 2 more
- MT-TW: MELAS (ORPHA:550, occasional)
- FOXH1: Microform holoprosencephaly (ORPHA:280200, occasional); Midline interhemispheric variant of holoprosencephaly (ORPHA:93926, occasional); Lobar holoprosencephaly (ORPHA:93924, occasional); 2 more

Genes in whose patients this phenotype was looked for and not seen (2):
- ARMC9 (armadillo repeat containing 9): Joubert syndrome 30 (OMIM:617622, 0/11)
- SNF8 : neurodevelopmental disorder plus optic atrophy (OMIM:620784, 0/4)

Further genes annotated to more specific terms (32):
TCF12, ERCC2, SUPT16H, NSD1, ERCC3, DBR1, AMER1, GTF2E2, LRPPRC, PEX1, KAT5, DHCR7, RNU5B-1, MAN2C1, WDR4, TMEM260, C2CD3, CARS1, MPLKIP, PLK4, TARS1, MDH1, MRPS25, LRRC32, GPSM2,
RNF113A, GTF2H5, KDM5B, TBCK, TNR, AARS1, TUBB
